nucleoplasm part (GO:0044451)
Caenorhabditis elegans, WormEnrichr library GO Cellular Component 2018

Set type: genes annotated to a Gene Ontology cellular component

Genes (87):
lin-13, jmjd-2, rpc-2, rpb-5, gtf-2H1, trr-1, fcp-1, taf-1, gtf-2H3, sop-2, rpb-4, mrg-1, F26F4.8, rpb-2, let-611, sor-1, rbr-2, tlf-1, mdt-18, mys-1, cdk-7, rpb-12, rpb-10, gtf-2A2, rgr-1,
tbp-1, lsy-12, gtf-2H2C, rpb-7, gtf-2E1, taf-7.2, pro-1, mdt-6, rpb-9, Y47G6A.9, rpb-3, taf-4, rpb-8, rpb-11, gtf-2H4, rpb-6, M106.7, taf-11.2, evl-18, mdt-8, mep-1, taf-6.1, dpff-1, W06E11.1, mnat-1,
pqbp-1.1, mdt-31, W09C3.4, mys-2, mdt-4, taf-2, taf-11.3, rpac-40, gtf-2E2, taf-9, taf-13, taf-12, taf-11.1, taf-6.2, elpc-4, taf-7.1, cec-7, elpc-2, row-1, xpb-1, let-49, B0336.13, spr-3, sna-1, rpc-25,
rpc-1, mys-4, sdz-12, rpac-19, pqn-51, cfp-1, rpc-11, gtf-2F2, mdt-17, uri-1, ama-1, phf-10
